Kinase: PRKAA1 (protein kinase AMP-activated catalytic subunit alpha 1)
Species: Homo sapiens
Database: KEA3, PhosD.All library
Content: substrates predicted by PhosD

Predicted substrates (697):
ABCA1, ABCC4, ABI1, ABL1, ACACA, ACACB, ACLY, AHR, AHRR, AIMP1, AKAP13, AKT1, AMBRA1, AMPH, ANAPC5, ANAPC7, AP1B1, APBB1, APC, APPL1, AR, ARAF, ARHGEF2, ARID1A, ARID1B,
ARNT, ASNS, ATAD3A, ATG16L1, ATM, ATP5F1B, ATR, AURKA, AURKB, AZGP1, BCAR1, BCAR3, BCR, BIN1, BLNK, BMAL1, BMPR2, BRAF, BRD4, BRD7, BRD8, BRSK1, BRSK2, BSG, BTK,
BTRC, BUB1B, BZW1, CAB39, CACNB2, CAD, CAMK1, CAMK2A, CAMKK2, CAMTA2, CAND1, CASK, CBL, CBLB, CD19, CD2, CD22, CD3E, CD4, CD79A, CD79B, CDC14B, CDC16, CDC20, CDC27,
CDC6, CDC7, CDK1, CDK11A, CDK13, CDK15, CDK16, CDK2, CDK20, CDK3, CDK4, CDK6, CDK7, CDK8, CDK9, CEBPZ, CFTR, CHAF1B, CHEK1, CHEK2, CHUK, CIAO1, CILK1, CIP2A, CLK3,
CLOCK, CLTC, CLTCL1, CNKSR1, CNKSR2, CNTN2, COPA, COPB1, COPB2, COPG1, COPS2, COPS3, CORO1B, CORO1C, CPS1, CREBBP, CRK, CRKL, CSE1L, CSF2RB, CSK, CSNK1A1, CSNK1E, CSNK2A1, CSNK2A2,
CTNNB1, CTNNBL1, CTNND1, CTTN, CYB5R3, DAB2, DAB2IP, DAPK1, DARS1, DAXX, DBNL, DCAF7, DCLK1, DDB1, DDB2, DENND3, DGKH, DHX15, DLG1, DLG2, DLG3, DLG4, DMC1, DMPK, DUSP10,
DUSP16, DUSP22, DUSP3, DUSP7, DUSP8, DYNC1H1, DYRK1A, DYRK1B, EEF2K, EGFR, EIF3B, EIF3I, EIF3L, EIF5A2, EIPR1, EMB, EMC2, EP300, EPAS1, EPB41, EPM2A, EPOR, EPS8, ERBB2, ERBB3,
ERBB4, ESR1, ESR2, ETS1, ETS2, EVL, EXOC2, EXOC8, EXOSC1, EZR, FBXW11, FBXW2, FBXW4, FBXW7, FBXW8, FCGR1A, FCGR2A, FCGR3A, FCRL3, FGFR1, FGR, FIS1, FKBP4, FKBP5, FKBP8,
FKBPL, FLNA, FLNB, FLNC, FN1, FYN, GAB1, GAB2, GABPA, GART, GATA1, GATA2, GATA3, GATA4, GATA5, GATA6, GCN1, GEMIN5, GFPT1, GNB1, GNB2, GNB4, GPN1, GPRASP2, GRAP2,
GRB10, GRB2, GRIA1, GRIA2, GRIA4, GRID2, GRIK2, GRIK3, GRIK4, GRIK5, GRIN1, GRIN2D, GRK2, GSK3A, GSK3B, GTF2H1, GTF3C2, GTF3C3, HAND1, HAND2, HCFC1, HCLS1, HDAC1, HDAC2, HDAC3,
HDAC4, HDAC5, HDAC6, HDAC7, HDAC8, HDAC9, HECW2, HERC1, HIF1A, HIPK2, HIPK3, HIPK4, HIRA, HMGB1, HNF4A, HOMER2, HUNK, HUWE1, IFIT1, IFNAR1, IFNAR2, IKBKB, IKBKE, IL1RAPL1, IL27RA,
IL2RB, ILK, INPP5D, INPPL1, INSR, IPO11, IPO5, IPO7, IPO9, IQGAP1, IRS1, IRS2, IRS4, ITCH, ITK, JAK1, JAK2, JUP, KAT2A, KAT2B, KIT, KLC4, KPNA2, KPNB1, KSR1,
KSR2, LATS1, LATS2, LCK, LCP2, LIG1, LIMK1, LRPPRC, LRRK2, LRSAM1, LTA4H, LTK, LYN, MAP2K1, MAP2K2, MAP2K4, MAP2K6, MAP2K7, MAP3K1, MAP3K2, MAP3K3, MAP3K4, MAP3K5, MAP3K7, MAP4K1,
MAPK1, MAPK12, MAPK13, MAPK14, MAPK15, MAPK3, MAPK6, MAPK7, MAPK8, MAPK8IP1, MAPK8IP2, MAPK8IP3, MAPK9, MAPKAPK2, MAPKAPK3, MAPKAPK5, MAPKBP1, MARK1, MARK2, MARK3, MARK4, MAST1, MAX, MCM2, MCM4,
MCM5, MCM6, MCM7, MED16, MET, MID1, MITF, MKNK2, MLKL, MLST8, MMS19, MN1, MNDA, MPRIP, MSN, MTOR, MYBBP1A, MYC, MYCN, MYH10, MYH8, MYH9, MYOD1, NAA25, NABP2,
NASP, NCK1, NCOA1, NCOA2, NCOA3, NEDD1, NEDD4, NEDD4L, NF2, NFATC1, NFATC2, NFATC3, NFATC4, NFKB1, NFKB2, NOMO1, NOS1, NOS2, NOS3, NOSTRIN, NOXA1, NPAS2, NR0B1, NR0B2, NR1H4,
NR1I3, NR2C2, NR2E1, NR2F2, NR3C1, NR4A1, NTRK1, NUAK1, NUAK2, NUP214, NUP50, NXPE4, OGT, ORC1, OXSR1, P4HA1, PACSIN1, PAFAH1B1, PAICS, PAIP1, PAK1, PAK2, PAK3, PALB2, PALS1,
PBK, PDGFRB, PDHX, PDPK1, PEX1, PEX5L, PFKFB1, PFKFB2, PFKFB3, PGR, PHKG2, PHLDA3, PIK3CG, PIK3R1, PIK3R2, PIN1, PKMYT1, PKN1, PKN2, PLCG1, PLCG2, PLD2, PLEKHA4, PLEKHA6, PLK1,
PLRG1, POLL, PPARA, PPARD, PPARG, PPFIA1, PPFIA2, PPFIA3, PPP1R13B, PPP1R13L, PPP1R3C, PPP1R3D, PPP2R1A, PPP2R1B, PPP2R2A, PPP2R2B, PPP2R2C, PPP2R2D, PPP2R5A, PPP2R5B, PPP2R5C, PPP2R5D, PPP2R5E, PPP5C, PREX1,
PRKAA1, PRKAA2, PRKACA, PRKACB, PRKACG, PRKCA, PRKCD, PRKCE, PRKCH, PRKCZ, PRKD1, PRKD2, PRKD3, PRKDC, PRKG1, PRP4K, PRPF19, PRPF39, PRPF6, PSMC4, PSMC5, PSMC6, PSMD1, PSMD2, PSMD3,
PTK2, PTK2B, PTP4A3, PTPN12, PTPN13, PTPN14, PTPN4, PTPN6, PTPN7, PTPRO, RACK1, RAD51, RAD51C, RAE1, RAF1, RANBP1, RANBP2, RARA, RASA1, RASGRP3, RASSF1, RBBP4, RBBP7, REL, RELA,
RELB, RET, RGS14, RGS3, RICTOR, RIOK2, RIPK1, RIPK3, ROR1, RORA, RORC, RPA1, RPA2, RPA3, RPL8, RPS11, RPS23, RPS28, RPS6KA1, RPS6KA2, RPS6KA5, RPS6KB1, RPS6KB2, RPTOR, RUNX1,
RUNX2, RUNX3, RUVBL1, RUVBL2, RXRA, RYK, SAMHD1, SAV1, SCAP, SCML2, SF3B1, SF3B3, SGK1, SGTA, SH2B2, SH2D4A, SH3BP2, SH3KBP1, SHC1, SIK1, SIK2, SIRPB1, SIRT1, SIRT2, SIRT7,
SKIC8, SLA, SMARCA2, SMARCA4, SMURF1, SNRK, SNRNP200, SNTB1, SNX9, SORBS3, SORL1, SP140, SPAG9, SPTAN1, SPTBN1, SQSTM1, SRC, SREBF1, SREBF2, SRGAP2, SRPK1, SRPK2, SRPK3, SSBP1, ST13,
STAG1, STAT1, STAT2, STAT3, STAT5A, STAT5B, STAT6, STIP1, STK11, STK16, STK24, STK25, STK26, STK3, STK39, STRAP, STRN, STRN3, STRN4, STUB1, SYK, SYN1, SYNGAP1, TADA2B, TAL1,
TBC1D14, TBK1, TBL1X, TBL1XR1, TBP, TBX21, TBX3, TBX5, TCF12, TCF3, TCF4, TFCP2, TGFBR1, THRA, TIAM1, TICAM1, TJP1, TJP2, TLN1, TNIK, TNK2, TNPO1, TNPO3, TOMM34, TP53,
TP53BP2, TP63, TP73, TRIM28, TRIP10, TRIP12, TRRAP, TSC2, TTC5, TTI1, TTK, TTN, TWIST1, TWIST2, UBASH3B, UBQLN1, ULK1, USF1, USF2, USP9X, VASP, VAV1, VAV2, VCAM1, VCP,
VDR, VPS4A, VRK2, WAS, WASL, WDFY3, WDR1, WDR5, WDR59, WDR62, WDR83, WEE1, WNK1, WRAP73, WWOX, XPO1, XPOT, XRCC3, YAP1, YARS1, YBX1, YES1
